Set: PROX1-AS1
Species: Homo sapiens
Database: Enrichr library lncHUB lncRNA Co-Expression
Set type: genes whose expression correlates most with the named gene across public RNA-seq samples
Resource: https://amp.pharm.mssm.edu/lnchub/

Genes (100):
A1BG, GCKR, ADH6, APOB, FTCD, ABCG8, VTN, MASP2, MBL2, UPB1, SARDH, HAO1, ITIH4, HCN3, INHBC, HPX, SERPIND1, APOC4, APOC3, CFHR1, SERPINA10, A1CF, ABCG5, ASGR2, GAMT,
CPN2, MAT1A, SLC2A2, CDO1, PROX1, C8G, F12, ITIH3, MLXIPL, SLC30A10, ANG, SERPINF2, APOC2, SLC38A3, C4BPB, CPB2, F13B, TMPRSS6, NUDT7, CYP2C9, PIPOX, F10, PLG, ADH1A, SERPINA4,
KNG1, ONECUT1, RGN, SLC38A4, GC, TTPA, NADK2, NR1I3, APOC4-APOC2, CA5A, GJB1, PLGLB1, HPR, KLKB1, PROC, SMLR1, ASGR1, CFHR2, PLA2G12B, MST1, APOH, C8A, SLC13A5, APCS, C5,
APOA5, F5, ITIH2, AMBP, SLC27A5, AGMO, ITIH1, F9, TFR2, F2, ALB, RBP4, MTARC2, F7, C8B, AADAC, F11, AGXT, GOLT1A, ANGPTL3, PON1, CLDN14, SERPINC1, HJV, ABCB4
